# tRNA-intron lyase activity

Organism: Bos taurus
Source: Gene Ontology annotations
Aspect: molecular function
Evidence codes: IEA electronic annotation

Catalysis of the reaction: pretRNA = a 3'-half-tRNA molecule with a 5'-OH end + a 5'-half-tRNA molecule with a 2',3'-cyclic phosphate end + an intron with a 2',3'-cyclic phosphate and a 5'-hydroxyl terminus.

Genes annotated directly (2):
- PPARG (peroxisome proliferator activated receptor gamma): enables, IEA
- TSEN34 (tRNA splicing endonuclease subunit 34): enables, IEA

Identifier: GO:0000213
Synonyms: tRNA-intron endonuclease activity; tRNA-intron endoribonuclease activity
Parent terms: is a RNA endonuclease activity; is a tRNA-specific ribonuclease activity; is a phosphorus-oxygen lyase activity
